# PMC3749539-BMRI2013-810461.nxml--Genes Down Regulated During HCC

Organism: Homo sapiens
Source: Enrichr library Rummagene signatures
Set type: gene sets mined from supplementary tables of open-access papers
Resource: https://rummagene.com/

Labelled down (15):
- BID (BH3 interacting domain death agonist)
- CASP8 (caspase 8)
- CDKN2A (cyclin dependent kinase inhibitor 2A)
- DLC1 (DLC1 Rho GTPase activating protein)
- FADD (Fas associated via death domain)
- IGFBP1 (insulin like growth factor binding protein 1)
- IGFBP3 (insulin like growth factor binding protein 3)
- ITGB1 (integrin subunit beta 1)
- PTEN (phosphatase and tensin homolog)
- RB1 (RB transcriptional corepressor 1)
- SMAD4 (SMAD family member 4)
- SOCS1 (suppressor of cytokine signaling 1)
- SOCS3 (suppressor of cytokine signaling 3)
- TGFBR2 (transforming growth factor beta receptor 2)
- TP53 (tumor protein p53)

Study: PMC3749539
